Phenotype: respiratory growth: absent
Species: Candida albicans SC5314
Database: Candida Genome Database phenotype annotations
Description: Growth while utilizing a nonfermentable carbon source.
Child terms with annotated genes: respiratory growth: absent (glycerol) (14)

Genes whose perturbation gives this phenotype (14):
- SSQ1: repressible, heterozygous diploid, classical genetics, repressing conditions (doxycycline), fragmented and swollen mitochondria PMID:28163187
- MDM34 (ERMES complex subunit): null, homozygous diploid, classical genetics PMID:27303738
- GOA1 (Goa1p): null, homozygous diploid, classical genetics, nonfermentable carbon sources glycerol, ethanol, or lactate PMID:19717740
- FZO1 (mitofusin): null, homozygous diploid, classical genetics, nonfermentable carbon sources, 94% of cells lack mtDNA PMID:23979757
- ATP1 (F1F0 ATP synthase subunit alpha): null, homozygous diploid, classical genetics PMID:28280492
- MAC1 (Mac1p): null, homozygous diploid, classical genetics, unable to utilize nonfermentable carbon sources glycerol or ethanol; defect is rescued by exogenous  PMID:15256562
- MMM1: null, homozygous diploid, classical genetics PMID:27303738
- NDH51 (Ndh51p): null, homozygous diploid, classical genetics, unable to utilize nonfermentable carbon sources ethanol or acetate PMID:12081465
- CTR1 (high-affinity Cu transporter): null, homozygous diploid, classical genetics, defect is rescued by exogenous copper PMID:12777486
- MDM10 (Mdm10p): null, homozygous diploid, classical genetics PMID:27303738
- PLC1 (phosphatidylinositol phospholipase C): null, heterozygous diploid, classical genetics, unable to utilize nonfermentable carbon sources glycerol or acetate PMID:16207920
- LPD1 (dihydrolipoyl dehydrogenase): null, homozygous diploid, classical genetics, non-fermentable carbon sources (glycerol, ethanol, potassium PMID:20601046
- MDM12: null, homozygous diploid, classical genetics PMID:27303738
- ASG1 (Asg1p): null, homozygous diploid, classical genetics, unable to utilize the nonfermentable carbon sources sodium acetate, acetic acid, ethanol, or sodium  PMID:18451058

Further genes annotated to more specific terms (13):
AEP1 CAALFM_C203450WA COE1 COE2 COQ3 EMF1 MNE1 NUE1 NUE2 NUO3 NUO4 PET111 QCE1
